microRNA set: establishment of left/right asymmetry (GO:0061966)
Species: Homo sapiens
Database: miEAA, GO Annotations indirect mature

microRNAs (2):
hsa-miR-103a-3p, hsa-miR-16-5p
